Disease: oculovertebral syndrome
Species: Mus musculus
Database: Alliance of Genome Resources disease annotations
Description: A syndrome characterized by variable expressivity of uveal coloboma, often associated with other ocular abnormalities, and missing vertebrae in the thoracic and/or lumber spine that has material basis in heterozygous mutation in the NR6A1 gene on chromosome 9q33.
Identifier: DOID:0070822
Synonyms: OVS
Parent terms: is a autosomal dominant disease; is a syndrome; is a Musculoskeletal Abnormalities; is a Eye Abnormalities
Evidence codes: IEA electronic annotation

Associated genes (1):
- Nr6a1 (nuclear receptor subfamily 6, group A, member 1): implicated via orthology, IEA based on NR6A1 (Hsa)
